Set: STBD1
Species: Homo sapiens
Database: Harmonizome dataset Pathway Commons Protein-Protein Interactions
Description: starch binding domain 1.  (NCBI Entrez Gene Database, 8987)
Link: http://www.ncbi.nlm.nih.gov/gene/8987
Set type: interacting protein
Association: protein-protein associations from low-throughput or high-throughput protein-protein interaction data
Measurement: association by data aggregation

Genes (690):
AAK1, AAMP, ACACA, ACADM, ACAT1, ACOX1, ACTA2, ACTB, ACTBL2, ACTN1, AGL, AGO1, AGO2, AHCY, AHNAK, AHSA1, AIFM1, ALB, ALDH2, ALDH3A2, ALDH9A1, ALDOC, ALYREF, AMPD1, ANK2,
ANKFY1, ANXA1, ANXA2, ANXA4, ANXA7, APOBEC3B, ARF1, ARG1, ARID1B, ATF7IP, ATG16L1, ATG2A, ATG3, ATG4B, ATG7, ATP1A2, ATP5F1A, ATP5F1B, ATP5F1C, ATP5MG, ATP5PO, ATP6V1G2, AZGP1, BAG4, BCAS2,
BCKDHA, BCL2L2-PABPN1, BLMH, BRIX1, BUB3, C18orf32, C1QBP, C8orf33, CAD, CALML5, CALR, CANX, CAPZB, CARM1, CAT, CBR3, CBS, CCT2, CCT3, CCT4, CCT6A, CCT7, CCT8, CDC5L, CDK4,
CDSN, CFL1, CHD4, CHTOP, CIRBP, CKAP4, CKB, CLIC1, CLINT1, CLTC, CLTCL1, CNN3, COA6, COXFA4, CPSF1, CPSF6, CRKL, CSNK2B, CSRP2, CSTA, CSTB, CTPS1, CTSA, CTSD, CUL3,
CYP2C8, CYP4Z2P, DAP3, DAZAP1, DCD, DDB1, DDOST, DDX1, DDX17, DDX21, DDX24, DDX27, DDX3X, DDX5, DGAT2L7P, DHX15, DHX30, DHX36, DHX57, DHX9, DKC1, DLAT, DLD, DLST, DNAAF4,
DNAJA1, DNAJB1, DNAJC10, DOK1, DOK7, DPF2, DSC2, DSG1, DSG4, DSP, DUT, DYNC1LI1, EBNA1BP2, ECH1, EEF1A1, EEF1A2, EEF1B2, EEF1G, EEF2, EFTUD2, EIF2AK2, EIF4A1, EIF5A, EIF5A2, EIF6,
ELAVL1, ENO1, ENO2, EPDR1, EPPK1, EPRS1, EWSR1, EXOSC1, EXOSC10, EXOSC2, EXOSC3, EXOSC4, EXOSC9, EZR, F7, FAM91A1, FASN, FAU, FBL, FKBP4, FLCN, FLG2, FLNA, FLNB, FNBP1,
FNIP1, FTO, FTSJ3, FUS, G3BP1, G3BP2, GABARAP, GABARAPL1, GABARAPL2, GAPDH, GAR1, GARS1, GART, GFAP, GLA, GM2A, GMPPA, GNL3, GPC4, GPC6, GPI, GRSF1, GRWD1, GSN, GSTP1,
GTF2I, GTF3C3, GTPBP4, GUCY2F, GYG1, GYS1, GYS2, H1-0, H1-10, H1-2, H2AC4, H2AZ2, H2BC13, H2BC21, H4C6, HACD3, HADHA, HADHB, HAT1, HLA-B, HNRNPA0, HNRNPA1, HNRNPA2B1, HNRNPA3, HNRNPAB,
HNRNPC, HNRNPD, HNRNPDL, HNRNPF, HNRNPH1, HNRNPH2, HNRNPH3, HNRNPK, HNRNPL, HNRNPM, HNRNPR, HNRNPU, HNRNPUL1, HP1BP3, HPRT1, HSD17B10, HSD17B4, HSDL2, HSP90AA1, HSP90AA2P, HSP90AB1, HSP90B1, HSPA1B, HSPA1L, HSPA4,
HSPA4L, HSPA5, HSPA6, HSPA7, HSPA8, HSPA9, HSPB1, HSPD1, HSPE1, HSPH1, HYOU1, IARS1, IGF2BP1, IGF2BP2, IGF2BP3, IGHG2, IGHM, IGKV1-5, ILF2, ILF3, IMPDH2, IPO5, IRGQ, JUP, KARS1,
KBTBD6, KBTBD7, KCNH2, KEAP1, KHSRP, KRT1, KRT10, KRT13, KRT14, KRT16, KRT17, KRT2, KRT24, KRT3, KRT31, KRT33B, KRT35, KRT4, KRT5, KRT6A, KRT6B, KRT6C, KRT71, KRT75, KRT76,
KRT77, KRT78, KRT80, KRT82, KRT85, KRT9, KYAT3, LANCL1, LARP1, LDHA, LETM2, LGALS3BP, LGALS7B, LGMN, LIN7A, LLGL1, LMNA, LRRC15, LSM2, LUC7L2, LYAR, MAP1B, MAP1LC3B, MARS1, MATR3,
MCCC2, MCM3, MCM5, MDH2, MIF, MOV10, MPP2, MSH6, MTDH, MTHFD1, MTPN, MTREX, MYBBP1A, MYH9, MYL6, NACA, NAP1L1, NAP1L4, NBR1, NCBP1, NCOA7, NEDD4, NEK9, NFKB1, NIF3L1,
NIP7, NIPSNAP1, NIPSNAP2, NKRF, NME1, NOC3L, NOM1, NOP2, NPM1, NSMAF, NUCLEOLIN, NUDT1, NUDT16L1, NUDT21, NUP210, NUP214, NUP42, NUP88, NXF1, P4HB, PABPC1, PABPC4, PABPN1, PACS1, PAICS,
PAIP2, PCBD1, PCBP1, PCBP2, PCMT1, PDCD6, PDHB, PDIA3, PDIA6, PDXK, PEBP1, PFN1, PFN2, PGAM2, PGK1, PHB1, PHB2, PHGDH, PI4K2A, PIK3CG, PIP, PKM, PKP1, PLEC, PLOD1,
PLOD3, PLRG1, PLS3, POF1B, POFUT2, POLR1A, POLR2A, POLR2E, PPA1, PPIA, PPP1CC, PPP2CA, PPP2R1A, PPP2R2B, PPP3CB, PRDX1, PRDX2, PRDX3, PRDX4, PRDX6, PRH2, PRKAA1, PRKAG1, PRKAR1A, PRKCI,
PRKCZ, PRKDC, PRMT1, PRMT5, PRPF19, PRPF38B, PRPF39, PRPF6, PRPH, PRRC2C, PSMA6, PSMB1, PSMB2, PSMB5, PSMC3, PSMC4, PSME3, PSPC1, PTBP1, PUF60, PURA, PWP1, PYGL, QPCT, RAB11FIP5,
RAB15, RAB1A, RAB33B, RAB39A, RAB3GAP2, RAB7A, RABGAP1, RAE1, RANBP2, RANBP6, RB1CC1, RBBP4, RBBP6, RBM14, RBM28, RBM34, RBM39, RBM4B, RBMXL2, RCBTB1, RCC2, RCN2, RDX, RFC1, RFC2,
RFC4, RFC5, RNMT, RO60, RPF2, RPL10, RPL10A, RPL10L, RPL11, RPL12, RPL13, RPL13A, RPL14, RPL15, RPL18, RPL18A, RPL19, RPL21, RPL22, RPL23, RPL23A, RPL24, RPL26L1, RPL27, RPL28,
RPL3, RPL30, RPL31, RPL34, RPL35A, RPL36, RPL37A, RPL4, RPL5, RPL6, RPL7, RPL7A, RPL7L1, RPL8, RPLP0, RPLP1, RPLP2, RPN1, RPS10, RPS11, RPS13, RPS14, RPS15A, RPS16, RPS17,
RPS18, RPS19, RPS2, RPS20, RPS23, RPS24, RPS25, RPS3, RPS4X, RPS5, RPS6, RPS7, RPS8, RPS9, RPTN, RRP1, RRS1, RSL1D1, RTCB, RTRAF, RUVBL2, S100A11, S100A16, S100A8, S100A9,
SAFB2, SAMHD1, SDHA, SDHB, SEC23A, SEC23B, SEC24A, SEC24B, SEC24C, SERBP1, SERPINB13, SERPINB2, SERPINB3, SERPINB4, SERPINH1, SF3B1, SF3B3, SF3B4, SFN, SFPQ, SLC25A3, SLC25A5, SLC25A6, SLK, SMARCA4,
SMARCB1, SMARCC1, SMARCC2, SMC1A, SNRNP200, SNRNP27, SNRNP70, SNRPA, SNRPB, SNRPC, SNRPD1, SNRPD2, SNRPD3, SNRPE, SNRPF, SNRPG, SPTAN1, SPTBN1, SQSTM1, SRP14, SRRM2, SRRT, SRSF1, SRSF10, SRSF11,
SRSF2, SRSF3, SRSF4, SRSF5, SRSF7, SSB, SSBP1, SSR4, STIP1, STRAP, STRBP, SUPT16H, SYNCRIP, TAF15, TAGLN2, TARDBP, TBC1D15, TBC1D2B, TCP1, TECPR2, TEFM, TENM3, TEX10, TF, TFG,
TGM1, TGM3, THOC6, TIA1, TIAL1, TIMM50, TMC1, TMED10, TMEM160, TNRC6B, TOP1, TPI1, TRA2A, TRAP1, TRIM21, TRIM28, TRIM45, TSLIG3A, TSR1, TSR2, TTBK2, TUBA1C, TUBA4A, TUBB, TUBB1,
TUBB2A, TUBB4B, TUFM, TUT4, TXN, U2AF1, U2AF2, U2SURP, UBA5, UBA52, UNC80, VDAC2, VIM, VSIG8, VTN, WBP2, WDFY3, WDR11, WDR45B, WDR5, WDR62, WDR77, WDR82, XRCC5, XRCC6,
XRN2, YAE1, YBX1, YBX3, YLPM1, YTHDC2, YTHDF2, YWHAB, YWHAE, YWHAQ, YWHAZ, ZC3H4, ZC3HAV1L, ZNF510, ZNF638
